SND1 (Saccharomyces cerevisiae): relations recorded in curated interaction databases

SND1 interacts with ART5 (IntAct) [PMID 17559233]; ATG13 (IntAct) [PMID 17559233]; BUB1 (IntAct) [PMID 16554755]; CCR4 (BioGRID) [PMID 29158339]; CCT3 (IntAct) [PMID 19536198]; CCT8 (IntAct) [PMID 19536198]; CDC25 (IntAct) [PMID 17559233]; CDH1 (IntAct) [PMID 17559233]; CUL3 (IntAct) [PMID 16554755]; HLR1 (IntAct) [PMID 17559233]; ISM1 (IntAct) [PMID 16554755]; LRE1 (IntAct) [PMID 17559233]; LSP1 (IntAct) [PMID 17559233]; MAF1 (IntAct) [PMID 17559233]; MCM10 (IntAct) [PMID 17559233]; MHP1 (IntAct) [PMID 17559233]; MKS1 (IntAct) [PMID 17559233]; MLC1 (IntAct) [PMID 16554755]; NPR1 (IntAct) [PMID 17559233]; PEF1 (IntAct) [PMID 17559233]; PTK1 (IntAct) [PMID 17559233]; PTK2 (IntAct) [PMID 17559233]; RAD50 (IntAct) [PMID 16429126]; RAI1 (IntAct) [PMID 17559233]; RBL2 (IntAct) [PMID 17559233].
SND1 interacts with RCN2 (IntAct) [PMID 17559233]; ROD1 (IntAct) [PMID 17559233]; RPS3 (IntAct) [PMID 17559233]; SAP1 (IntAct) [PMID 17559233]; SLX4 (IntAct) [PMID 17559233]; SNT1 (IntAct) [PMID 17559233]; SRC1 (IntAct) [PMID 16554755]; SSA1 (IntAct) [PMID 17559233, 19536198]; SSA2 (IntAct) [PMID 16429126, 17559233, 19536198]; SYT1 (IntAct) [PMID 17559233]; TOM1 (BioGRID) [PMID 27552055]; UTP6 (IntAct) [PMID 17559233]; XBP1 (IntAct) [PMID 17559233].